Gene set: PMC9859931-mmc5.xlsx-MSC ADP pred-proteins-Protein MSC
Species: Homo sapiens
Database: Enrichr library Rummagene transcription factors
Study: PMC9859931
Set type: gene sets mined from supplementary tables of open-access papers
Resource: https://rummagene.com/

Genes (281):
ABL1, ACVRL1, ADCY1, ADCY2, ADCY5, ADORA1, ADORA2A, ADORA2B, ADRA1A, ADRA1B, ADRA1D, ADRA2A, ADRA2C, ADRB2, ADRB3, AGT, AHR, AHSG, AKT1, APOA1, APOB, APOE, APP, AR, ATM,
ATR, AXL, BAD, BCL2, BCL2L1, BCL2L11, BDKRB1, BID, BLK, CALM3, CAMK2A, CASP2, CASP3, CASP6, CASP7, CASP8, CASP9, CAV1, CCL2, CCND2, CCR4, CCR8, CDK1, CDK2, CDK5,
CDKN1B, CFTR, CHEK2, CHRM1, CHRM2, CHRM3, CHRM4, CHRM5, CHUK, CHURC1-FNTB, CREB1, CSF1R, CSF2, CSK, CSNK1E, CTNNB1, CXCR4, CYSLTR1, DDR1, DDR2, DRD1, DRD2, DRD4, EAF2, EDN1,
EGFR, EIF2A, EIF2AK4, ENG, EPHA6, EPHB2, ERBB2, ERBB3, ERBB4, ESR1, ESR2, ESRRG, F2, FDPS, FGFR2, FGR, FLT1, FLT3, FLT4, FNTA, FNTB, FOXO3, FSHB, FYN, GNA11,
GNAQ, GNG2, GNRH1, GNRHR, GRN, GSK3B, H2AX, HDAC1, HDAC10, HDAC2, HDAC3, HDAC4, HDAC5, HDAC6, HDAC7, HDAC8, HDAC9, HNF4A, HRAS, HRH1, HRH2, HSPB1, HSPG2, HTR1A, HTR1B,
HTR1F, HTR2A, HTR2B, HTR2C, HTR7, IFIH1, IFNAR1, IFNAR2, IFNG, IFNGR1, IFNGR2, IGF1R, IGF2, IKBKB, IL13RA1, IL13RA2, IL1B, IL2, IL4, IL4R, IL6, IRF3, ITGAL, ITGAV, ITGB8,
JAK3, JUN, KCNH2, KDR, KIT, KNG1, KRAS, LDLR, LEP, LPAR1, LPAR2, LPAR3, LPL, LRRK2, LTB4R2, MAP2K1, MAP2K2, MAP2K5, MAP3K3, MAP3K4, MAP3K9, MAP4K1, MAP4K2, MAP4K3, MAP4K5,
MAPK1, MAPK14, MAPK3, MAPK8, MINK1, MKNK1, MMP1, MMP2, MMP9, MTOR, MYL7, MYLK, NEK2, NFKBIA, NOS3, NR0B2, NR1H3, NR1H4, NR2C2, NR2E1, NR2F1, NR2F2, NR2F6, NR3C1, NR3C2,
NR6A1, NRP1, NTRK2, NUAK2, OPRK1, OPRM1, PAK1, PDGFRB, PER2, PGR, PIK3CA, PIK3CB, PIK3CD, PIK3CG, PIN1, PLAT, PLAU, POMC, PPARA, PPARD, PPARG, PTGER1, PTGER3, PTGER4, PTGS2,
PTK2, PTK6, RAC1, RAF1, RAP1A, RARA, RARB, RARG, RB1, RELA, RGS18, RGS19, RGS2, RHOA, RIGI, RIPK2, RPS6, RPS6KB1, RXRA, RXRB, SDC2, SERPINE1, SIK1, SIK2, SLC18A2,
SLK, SPTAN1, SRC, SREBF2, STAT3, STAT5B, STK10, STK24, STK26, STK3, STK4, TBXA2R, TEC, TEK, TGFBR1, TGFBR2, THRA, THRB, TLR3, TLR4, TLR7, TNF, TNFSF10, TNIK, TNK2,
TP53, TPTEP2-CSNK1E, TYRO3, VDR, VEGFA, YES1
